11375906-table1
Homo sapiens, Harmonizome dataset GeneSigDB Published Gene Signatures

Study: PMID:11375906
Link: http://genesigdb.org/genesigdb/signaturedetail.jsp?signatureId=11375906-table1
Set type: PubMedID
Association: gene-PubMedID associations by PubMedID of publication reporting gene signature
Measurement: association by data aggregation

Genes (15):
ACADL, ACE, AKT1, CCNG1, CLU, CPD, CRK, ECE1, GAL, HSPB1, ID1, MET, MMP7, NFKBIA, TNFRSF1A
